HMX3 (H6 family homeobox 3)
Homo sapiens, ChEA3, ARCHS4 co-expression library

Content: the 300 genes whose expression follows the factor's most closely across public RNA-seq samples

Co-expressed genes (300):
HMX2, FCER2, SEMA7A, EBI3, GPR55, AICDA, HIC1, TNFRSF8, CD70, TNFRSF13B, PIK3R6, ANKRD33B, SPN, PAX5, GPR15, C20orf204, OR7E19P, IKZF2, H2BC12, H3C12, TNFSF9, FNBP1, SF3A2, RAVER1, H2AC13,
CD22, LMNB1, VARS1, PPP1R27, IRF4, IL21R, H2AC18, POM121, NUP210, AK2, PRRC2A, PHF19, CD80, MTA2, PTK2B, PPAN-P2RY11, CLEC17A, CD79A, AHRR, ZBTB32, H4C9, MEF2D, ABCB10P4, ANGPTL6, U2AF2,
KIFC1, BLK, MKNK2, H3C3, TCF3, H3C11, H3C13, HNRNPL, H2AC16, HCFC1, BAHD1, INCENP, H3C15, H3C14, CCL22, ATXN2L, THOP1, POLD1, RFTN1, CHERP, DHX37, SAMD10, MYO1G, DOT1L, DAZAP1,
PDLIM1, PRAME, LONP1, HIRA, H2AX, FCRLA, HASPIN, PRPF19, H2AC8, EEF2, FUS, LMNB2, RPL23AP42, ATAD3A, ZNF598, CIZ1, H3C8, PPP6R1, TRAF4, HNRNPAB, CD19, CR2, SRRT, PLPPR3, SNRPA,
TRAF1, LY75, MDC1, HNRNPUL1, TYK2, CLUH, REPIN1, GOLGA8N, POM121C, PPP1R16B, HNRNPU, ANXA6, PTPN6, RAB35, NOC2L, FSCN1, NOP14, PPRC1, BARX1, IRF5, UBTF, PKN3, SF3A1, ALYREF, NSMF,
NUP153, KCNH2, NUP214, SYMPK, OR51B4, NFKB2, BTK, GCN1, CARM1, SF1, NRROS, ZNF318, UPF1, CSK, SLX9, ILF3, SLAMF1, POU2AF1, KLF16, BAG6, SREBF2, DDX21, SND1, CAD, TRIM28,
BCL2, ARHGAP11A, CDC45, KHSRP, TFEB, NSUN2, HLA-DQB1, H3C7, MYBBP1A, KIF2C, NUP62, H2BC17, RPL12, ADAMTS14, UHRF1, ALDH1A2, SZRD1, LARP1, PABPC4, H2BC18, TNFRSF17, CDT1, BOP1, ARHGEF2, EIF4G1,
ARID1A, AGPAT5, GCSAM, MOB3A, H3P4, PRMT1, CD40, TRAP1, TSSK5P, NFKBIE, REXO1, HOXB9, FLT3, H1-2, KMT5A, PA2G4, PPAN, PRPF8, SSRP1, LCP1, H2BC7, H2BC14, PFDN6, RECQL4, POLE,
HBZ, HNRNPF, YDJC, TRAF3, NEK6, H2BC10, HOXB4, SSX1, GOLGA8J, RPL7A, DDX54, RCC1, CDKN2C, NCAPD2, EIF3B, CMTR1, PSMD3, FAM78A, SFPQ, SEC24C, MDH2, TTLL12, MCM4, YBX1, POM121B,
ARID3A, RUMY3, SUPT5H, PITX1, FBRS, CNOT3, MYB, SLC1A5, IER5, CRKL, HIC2, ACTN4, FBL, TYMS, MCM5, GAGE1, PES1, SETD1A, EIF1P3, PYCR2, AARS1, BAX, KPNB1, ZNF777, GATAD2A,
RPS17, CARMIL2, TAF15, BRD2, CPSF7, RHOXF2, H1-3, H2BC4, SERBP1, ATF5, ZC3H12C, TIFAB, SPAG5, DIAPH1, BAHCC1, E2F8, RPL4, TONSL, MAZ, FDXR, PKMYT1, MARCHF4, RCC2, HDAC1, NDOR1,
H2AC21, SUPT6H, TMPO, PDCD11, HNRNPUL2-BSCL2, CHAMP1, KMT2B, ASB2, H3C2, IRF8, ELK1, KDM2B, SRCAP, ATP13A1, FAM178B, INPPL1, CPED1, SRRM2, GOLGA8M, ASXL1, HLA-DOA, VENTXP3, CLECL1, TMC5, STAT5A
